# GMDS

Organism: Homo sapiens
Source: miEAA, NPInter mature

microRNAs (57):
- hsa-miR-1-3p
- hsa-miR-106a-3p
- hsa-miR-106b-3p
- hsa-miR-1257
- hsa-miR-1276
- hsa-miR-1297
- hsa-miR-1305
- hsa-miR-15b-5p
- hsa-miR-16-1-3p
- hsa-miR-17-3p
- hsa-miR-188-3p
- hsa-miR-194-5p
- hsa-miR-195-3p
- hsa-miR-205-3p
- hsa-miR-206
- hsa-miR-20a-3p
- hsa-miR-20b-3p
- hsa-miR-22-3p
- hsa-miR-26a-2-3p
- hsa-miR-26b-3p
- hsa-miR-3123
- hsa-miR-3148
- hsa-miR-331-3p
- hsa-miR-338-3p
- hsa-miR-379-3p
- hsa-miR-411-3p
- hsa-miR-424-5p
- hsa-miR-4286
- hsa-miR-4311
- hsa-miR-4465
- hsa-miR-494-3p
- hsa-miR-497-3p
- hsa-miR-498-5p
- hsa-miR-503-3p
- hsa-miR-519d-3p
- hsa-miR-520g-3p
- hsa-miR-520h
- hsa-miR-526b-3p
- hsa-miR-545-3p
- hsa-miR-548a-5p
- hsa-miR-548d-3p
- hsa-miR-548i
- hsa-miR-548t-5p
- hsa-miR-548u
- hsa-miR-548x-3p
- hsa-miR-570-3p
- hsa-miR-573
- hsa-miR-581
- hsa-miR-583
- hsa-miR-591
- hsa-miR-613
- hsa-miR-628-3p
- hsa-miR-665
- hsa-miR-744-3p
- hsa-miR-802
- hsa-miR-889-3p
- hsa-miR-93-3p
